# PMC3743503 F9

Organism: Homo sapiens
Source: Enrichr library PFOCR Pathways 2023
Set type: genes read from a pathway figure of a published paper
Resource: https://pfocr.wikipathways.org/

Genes (9):
- CDK2 (cyclin dependent kinase 2)
- EIF2AK1 (eukaryotic translation initiation factor 2 alpha kinase 1)
- EIF2AK2 (eukaryotic translation initiation factor 2 alpha kinase 2)
- EIF2AK3 (eukaryotic translation initiation factor 2 alpha kinase 3)
- ESR1 (estrogen receptor 1)
- GRK2 (G protein-coupled receptor kinase 2)
- MAP2K3 (mitogen-activated protein kinase kinase 3)
- PLK3 (polo like kinase 3)
- SP1 (Sp1 transcription factor)

Study: PMC3743503
